hereditary spastic paraplegia 50
Danio rerio, Alliance of Genome Resources disease annotations

A hereditary spastic paraplegia that has material basis in mutation in the AP4M1 gene on chromosome 7q22.1.

Identifier: DOID:0110802
Synonyms: adaptor protein complex 4 deficiency; AP-4-associated hereditary spastic paraplegia; AP-4 deficiency syndrome; autosomal recessive spastic paraplegia 50; SPG50
Parent terms: is a autosomal recessive disease; is a spastic quadriplegic cerebral palsy; is a hereditary spastic paraplegia
Evidence codes: IEA electronic annotation

Associated genes (1):
- ap4m1 (adaptor related protein complex 4 subunit mu 1): implicated via orthology, IEA based on AP4M1 (Hsa)
